# 1-NITROPYRENE

Organism: Homo sapiens
Source: DSigDB
Evidence: PubChem bioassay activity

Targets (3):
- NR3C1 (nuclear receptor subfamily 3 group C member 1)
- ESR1 (estrogen receptor 1): Ratio Potency (uM) 1.67238 uM; Potency 2.7526 uM
- NFE2L2 (NFE2 like bZIP transcription factor 2): Ratio Potency (uM) 1.78848 uM; Potency 4.3277 uM
